Gene set: BW-5147_cell
Species: Homo sapiens
Database: Enrichr library Jensen TISSUES
Set type: genes or proteins expressed in a tissue or cell type
Resource: http://tissues.jensenlab.org/

Genes (9):
CD8A CD8B FCAMR LDHB THY1 STK16 H2BC21 IL9 H2BC10
